snRNA methyltransferase activity
Bos taurus, Gene Ontology annotations

Catalysis of the transfer of a methyl group from a donor to a nucleoside residue in an snRNA molecule.

Identifier: GO:0106346
Parent terms: is a RNA methyltransferase activity
Child terms with annotated genes: U6 snRNA (adenine(43)-N6)-methyltransferase activity (1); U6 snRNA (guanine-N(2))-methyltransferase activity (1)
Aspect: molecular function
Evidence codes: IDA direct assay; IEA electronic annotation

Genes annotated directly (1):
- THUMPD2 (THUMP domain containing 2): enables, IDA PMID:37283053; IEA

Further genes annotated to more specific terms (1):
- METTL16 (methyltransferase 16, RNA N6-adenosine)
